Relations of Homo sapiens LRRC24 in curated interaction databases, through Pathway Commons

LRRC24 interacts with C1orf54 (BioGRID) [PMID 33961781]; CCL3 (BioGRID) [PMID 33961781]; CEACAM21 (BioGRID) [PMID 33961781]; CLEC12B (BioGRID) [PMID 33961781]; CRP (BioGRID) [PMID 33961781]; GAA (IntAct/BioGRID) [PMID 28514442, 33961781]; HLA-E (IntAct/BioGRID) [PMID 28514442]; HTR3B (BioGRID) [PMID 33961781]; MAN1A1 (BioGRID) [PMID 33961781]; PDGFRA (BioGRID) [PMID 33961781]; SCGB2A2 (BioGRID) [PMID 33961781]; SFTPC (BioGRID) [PMID 33961781]; TNFSF8 (BioGRID) [PMID 33961781]; TOP3B (BioGRID) [PMID 35748872].